# sperm mitochondrial sheath

Organism: Canis lupus familiaris
Source: Gene Ontology annotations
Aspect: cellular component
Evidence codes: IEA electronic annotation

The tightly packed helical sheath of ATP-producing mitochondria restricted to the midpiece of the sperm flagellum.

Genes annotated directly (2):
- GK2 (glycerol kinase 2): located in, IEA
- LOC476445 (interferon-inducible GTPase 5-like): located in, IEA

Identifier: GO:0097226
Parent terms: is a cellular anatomical structure; part of sperm midpiece
